uridine kinase activity
Caenorhabditis elegans, Gene Ontology annotations

Catalysis of the reaction: ATP + uridine = ADP + UMP.

Identifier: GO:0004849
Synonyms: uridine phosphokinase activity
Parent terms: is a nucleoside kinase activity
Aspect: molecular function
Evidence codes: IBA biological aspect of ancestor; IEA electronic annotation

Genes annotated directly (2):
- B0001.4 (putative uridine-cytidine kinase;uridine/cytidine kinase): enables, IEA; IBA
- F19B6.1 (Phosphoribosyltransferase domain-containing protein;Uridine kinase): enables, IEA; IBA
